positive regulation of anterograde axonal transport of mitochondrion
Homo sapiens, Gene Ontology annotations

Any process that activates or increasesthe frequency, rate or extent of the directed movement of mitochondria along microtubules in axons away from the cell body and towards the presynapse.

Identifier: GO:0061881
Synonyms: positive regulation of anterograde axon transport of mitochondria
Parent terms: is a positive regulation of intracellular transport; is a regulation of anterograde axonal transport of mitochondrion
Regulates: positively regulates anterograde axonal transport of mitochondrion
Aspect: biological process
Evidence codes: IEA electronic annotation

Genes annotated directly (1):
- FEZ1 (fasciculation and elongation protein zeta 1): involved in, IEA
